# lobula plate

Organism: Drosophila melanogaster
Source: FlyBase phenotype annotations (phenotypic class, or the anatomical structure affected)

Posterior domain of the adult lobula complex. It is divided into 4 layers and houses many large tangential neurons.

Genes whose perturbation gives this phenotype (13):
- rol (reduced optic lobes): rol<1>; rol<1> PMID:11839276
- Met (Methoprene-tolerant): Met<27> PMID:20181742
- Hdc (Histidine decarboxylase): Hdc<JK910> PMID:9006990
- lop (lobula plateless): lop<1>
- sli (slit): sli<k04807b> (adult stage) PMID:31606342
- H217 (H217): H217<H217> PMID:9485050
- bi (bifid): bi<omb-1> (adult stage); bi<omb-1> PMID:1556634; bi<omb-1>
- sd-9 (sd-9): sd-9<28> (somatic clone) PMID:14504225
- br (broad): br<2Bc-2> PMID:9581286; br<6> PMID:9485050
- sol (small optic lobes): sol<1> PMID:16592962
- Pex16 (Peroxin 16): Pex16<1> PMID:21826223
- lz (lozenge): lz<s> PMID:8923295
- ey (eyeless): ey<D1Da> PMID:11153010

Identifier: FBbt:00003885
Synonyms: lobula plate neuropil; LOP; LoP
Parent terms: is a anterior ectoderm derivative; is a synaptic neuropil domain; part of lobula complex
